Bardet-Biedl syndrome 20
Rattus norvegicus, Alliance of Genome Resources disease annotations

A Bardet-Biedl syndrome that is characterized by rod-cone dystrophy, postaxial polydactyly, truncal obesity, renal anomalies, and learning disability, as well as hypogonadism in males and genital abnormalities in females and that has material basis in homozygous mutation in the IFT172 gene on chromosome 2p23.

Identifier: DOID:0081009
Synonyms: BBS20
Parent terms: is a Bardet-Biedl syndrome
Evidence codes: IEA electronic annotation

Associated genes (1):
- Ift172 (intraflagellar transport 172): implicated via orthology, IEA based on IFT172 (Hsa)
